Adult-onset cervical dystonia, DYT23 type
Homo sapiens, Orphanet rare diseases and associated genes

A rare, genetic, isolated dystonia characterized by adult-onset, non-progressive, focal cervical dystonia typically manifesting with torticollis and occasionally accompanied by mild head tremor and essential-type limb tremor.

Identifier: ORPHA:420492
Parent terms: is a Focal, segmental or multifocal dystonia

Associated genes (1):
- CIZ1 (CDKN1A interacting zinc finger protein 1): candidate gene tested, (not yet assessed) PMID:22447717
